# labyrinthine layer development

Organism: Sus scrofa
Source: Gene Ontology annotations
Aspect: biological process
Evidence codes: IBA biological aspect of ancestor

The process in which the labyrinthine layer of the placenta progresses, from its formation to its mature state.

Genes annotated directly (1):
- GGNBP2 (gametogenetin binding protein 2): involved in, IBA

Further genes annotated to more specific terms (4):
BMP7 HES1 HEY2 TMED2

Identifier: GO:0060711
Parent terms: is a animal gross anatomical part developmental process; part of embryonic placenta development
Child terms with annotated genes: labyrinthine layer morphogenesis (1); labyrinthine layer blood vessel development (3)
